Gene set: Single umbilical artery
Species: Homo sapiens
Database: Enrichr library DisGeNET
Set type: genes associated with a disease
Resource: https://www.disgenet.org

Genes (9):
- NIPBL (NIPBL cohesin loading factor)
- MKS1 (MKS transition zone complex subunit 1)
- HOXD13 (homeobox D13)
- WNT3 (Wnt family member 3)
- WASHC5 (WASH complex subunit 5)
- PACS1 (phosphofurin acidic cluster sorting protein 1)
- TAPT1 (transmembrane anterior posterior transformation 1)
- FOXF1 (forkhead box F1)
- SCARF2 (scavenger receptor class F member 2)
